zip-8 (bZIP transcription factor 8)
Caenorhabditis elegans, GTRD 18.06

Method: at least one ChIP-seq meta-cluster of the factor in the promoter, -1000 to +100 bp from the transcription start site

Bound genes (2314):
21ur-10012, 21ur-10066, 21ur-1009, 21ur-10144, 21ur-10211, 21ur-10221, 21ur-10239, 21ur-10241, 21ur-10248, 21ur-10275, 21ur-10343, 21ur-10351, 21ur-1038, 21ur-1040, 21ur-10404, 21ur-1046, 21ur-1055, 21ur-10552, 21ur-10573, 21ur-10600, 21ur-10617, 21ur-10624, 21ur-10646, 21ur-10679, 21ur-10683,
21ur-10715, 21ur-10748, 21ur-10795, 21ur-10811, 21ur-10875, 21ur-10969, 21ur-10990, 21ur-11036, 21ur-11057, 21ur-11073, 21ur-11076, 21ur-11117, 21ur-11125, 21ur-1114, 21ur-11195, 21ur-11250, 21ur-11271, 21ur-1132, 21ur-11337, 21ur-11339, 21ur-11363, 21ur-11366, 21ur-11379, 21ur-11446, 21ur-11483,
21ur-11494, 21ur-11521, 21ur-11564, 21ur-11575, 21ur-11627, 21ur-11644, 21ur-11658, 21ur-11664, 21ur-11699, 21ur-11784, 21ur-11852, 21ur-11857, 21ur-11873, 21ur-11901, 21ur-1191, 21ur-11929, 21ur-11977, 21ur-11984, 21ur-11986, 21ur-12100, 21ur-12112, 21ur-12127, 21ur-12131, 21ur-12142, 21ur-12150,
21ur-12159, 21ur-12169, 21ur-12188, 21ur-122, 21ur-12207, 21ur-12238, 21ur-12240, 21ur-12247, 21ur-12280, 21ur-12301, 21ur-1231, 21ur-12354, 21ur-12378, 21ur-12385, 21ur-12388, 21ur-124, 21ur-12418, 21ur-12468, 21ur-12489, 21ur-12497, 21ur-12518, 21ur-12534, 21ur-12554, 21ur-12592, 21ur-12610,
21ur-12646, 21ur-12748, 21ur-1275, 21ur-12765, 21ur-12781, 21ur-12842, 21ur-12861, 21ur-12866, 21ur-12928, 21ur-12956, 21ur-12961, 21ur-12993, 21ur-13054, 21ur-13066, 21ur-13080, 21ur-13103, 21ur-13113, 21ur-13116, 21ur-13122, 21ur-13129, 21ur-13138, 21ur-1316, 21ur-13174, 21ur-13178, 21ur-13180,
21ur-13186, 21ur-13208, 21ur-13215, 21ur-13229, 21ur-13317, 21ur-13331, 21ur-13340, 21ur-13356, 21ur-13358, 21ur-13362, 21ur-13396, 21ur-13401, 21ur-13415, 21ur-13459, 21ur-13462, 21ur-13498, 21ur-13534, 21ur-13559, 21ur-13572, 21ur-13579, 21ur-13616, 21ur-1368, 21ur-13681, 21ur-13707, 21ur-13725,
21ur-13760, 21ur-13800, 21ur-13815, 21ur-13849, 21ur-13850, 21ur-13891, 21ur-13926, 21ur-1393, 21ur-13939, 21ur-13940, 21ur-13958, 21ur-13961, 21ur-140, 21ur-14076, 21ur-14126, 21ur-14133, 21ur-14134, 21ur-14137, 21ur-14161, 21ur-14242, 21ur-14337, 21ur-14357, 21ur-14397, 21ur-14463, 21ur-14469,
21ur-14484, 21ur-14514, 21ur-14524, 21ur-14539, 21ur-14600, 21ur-14607, 21ur-14644, 21ur-14675, 21ur-14710, 21ur-14742, 21ur-14782, 21ur-14794, 21ur-14861, 21ur-14863, 21ur-14877, 21ur-14894, 21ur-14914, 21ur-14939, 21ur-14942, 21ur-14951, 21ur-14975, 21ur-14984, 21ur-15000, 21ur-15018, 21ur-15032,
21ur-15037, 21ur-1504, 21ur-15103, 21ur-1511, 21ur-15138, 21ur-15164, 21ur-15167, 21ur-1517, 21ur-15203, 21ur-15207, 21ur-15217, 21ur-15219, 21ur-1525, 21ur-15252, 21ur-15259, 21ur-15287, 21ur-15310, 21ur-15336, 21ur-15348, 21ur-15368, 21ur-15377, 21ur-15395, 21ur-15465, 21ur-15466, 21ur-15503,
21ur-1556, 21ur-15567, 21ur-15589, 21ur-15619, 21ur-15681, 21ur-1578, 21ur-1589, 21ur-1615, 21ur-1638, 21ur-1673, 21ur-1677, 21ur-1678, 21ur-1682, 21ur-1700, 21ur-1736, 21ur-1739, 21ur-1778, 21ur-1780, 21ur-1800, 21ur-1893, 21ur-1904, 21ur-1912, 21ur-2008, 21ur-201, 21ur-2053,
21ur-2054, 21ur-2063, 21ur-2115, 21ur-2121, 21ur-2145, 21ur-2161, 21ur-2209, 21ur-2258, 21ur-2280, 21ur-2336, 21ur-2341, 21ur-2375, 21ur-2382, 21ur-2387, 21ur-2395, 21ur-2418, 21ur-2433, 21ur-2467, 21ur-2487, 21ur-249, 21ur-2602, 21ur-2607, 21ur-2623, 21ur-2641, 21ur-2645,
21ur-2709, 21ur-274, 21ur-2814, 21ur-2825, 21ur-2827, 21ur-292, 21ur-2924, 21ur-293, 21ur-2932, 21ur-3038, 21ur-3067, 21ur-3076, 21ur-3079, 21ur-3093, 21ur-3117, 21ur-313, 21ur-316, 21ur-3200, 21ur-3232, 21ur-3247, 21ur-3285, 21ur-3309, 21ur-3350, 21ur-3380, 21ur-3486,
21ur-3497, 21ur-3498, 21ur-3556, 21ur-3578, 21ur-3649, 21ur-3654, 21ur-367, 21ur-3677, 21ur-3709, 21ur-3718, 21ur-3728, 21ur-3730, 21ur-3735, 21ur-3742, 21ur-38, 21ur-3820, 21ur-3842, 21ur-3845, 21ur-3854, 21ur-3915, 21ur-3923, 21ur-3959, 21ur-400, 21ur-4075, 21ur-4076,
21ur-4133, 21ur-4149, 21ur-4258, 21ur-4291, 21ur-4337, 21ur-4343, 21ur-4391, 21ur-4428, 21ur-4455, 21ur-4456, 21ur-4514, 21ur-453, 21ur-4552, 21ur-4583, 21ur-4614, 21ur-4697, 21ur-4701, 21ur-4723, 21ur-4829, 21ur-4863, 21ur-4871, 21ur-4884, 21ur-4902, 21ur-4919, 21ur-4922,
21ur-4995, 21ur-5001, 21ur-5017, 21ur-503, 21ur-5066, 21ur-508, 21ur-5154, 21ur-5176, 21ur-5199, 21ur-52, 21ur-5209, 21ur-5232, 21ur-5234, 21ur-5250, 21ur-5313, 21ur-5322, 21ur-5356, 21ur-5368, 21ur-5414, 21ur-5430, 21ur-5437, 21ur-5459, 21ur-5517, 21ur-5562, 21ur-5578,
21ur-5603, 21ur-5637, 21ur-5653, 21ur-5678, 21ur-5683, 21ur-5700, 21ur-5783, 21ur-5788, 21ur-580, 21ur-5805, 21ur-5823, 21ur-5832, 21ur-5835, 21ur-5852, 21ur-5867, 21ur-5883, 21ur-590, 21ur-5967, 21ur-5986, 21ur-602, 21ur-6042, 21ur-6072, 21ur-6111, 21ur-6144, 21ur-6146,
21ur-6163, 21ur-6165, 21ur-6194, 21ur-62, 21ur-6202, 21ur-6223, 21ur-6237, 21ur-6256, 21ur-6270, 21ur-6277, 21ur-6331, 21ur-6393, 21ur-6396, 21ur-64, 21ur-640, 21ur-6402, 21ur-6424, 21ur-6432, 21ur-6434, 21ur-6445, 21ur-6507, 21ur-6512, 21ur-6556, 21ur-6560, 21ur-6573,
21ur-6608, 21ur-6635, 21ur-665, 21ur-667, 21ur-6698, 21ur-6724, 21ur-6726, 21ur-6749, 21ur-6812, 21ur-6841, 21ur-6843, 21ur-6848, 21ur-6850, 21ur-6858, 21ur-6897, 21ur-6910, 21ur-6975, 21ur-7020, 21ur-7041, 21ur-7043, 21ur-7044, 21ur-706, 21ur-7071, 21ur-7084, 21ur-71,
21ur-7156, 21ur-718, 21ur-725, 21ur-7276, 21ur-73, 21ur-7315, 21ur-7358, 21ur-7363, 21ur-7376, 21ur-7385, 21ur-7403, 21ur-7455, 21ur-7480, 21ur-7482, 21ur-7522, 21ur-7559, 21ur-7560, 21ur-7583, 21ur-759, 21ur-7674, 21ur-7690, 21ur-7715, 21ur-7732, 21ur-7758, 21ur-7825,
21ur-784, 21ur-7840, 21ur-7923, 21ur-7973, 21ur-7979, 21ur-8001, 21ur-8046, 21ur-8052, 21ur-8155, 21ur-816, 21ur-8170, 21ur-8209, 21ur-8217, 21ur-8225, 21ur-8251, 21ur-8261, 21ur-8265, 21ur-8317, 21ur-8344, 21ur-8372, 21ur-8439, 21ur-8480, 21ur-8507, 21ur-861, 21ur-8632,
21ur-8633, 21ur-865, 21ur-8658, 21ur-8659, 21ur-8668, 21ur-8681, 21ur-8694, 21ur-8705, 21ur-8750, 21ur-8758, 21ur-8823, 21ur-8833, 21ur-8853, 21ur-8858, 21ur-8871, 21ur-8879, 21ur-8909, 21ur-8951, 21ur-8993, 21ur-8998, 21ur-9087, 21ur-9088, 21ur-912, 21ur-9172, 21ur-9189,
21ur-9228, 21ur-9246, 21ur-9254, 21ur-9270, 21ur-9286, 21ur-9325, 21ur-9379, 21ur-9386, 21ur-9392, 21ur-9422, 21ur-9433, 21ur-9437, 21ur-9442, 21ur-9486, 21ur-9507, 21ur-9545, 21ur-96, 21ur-9608, 21ur-9636, 21ur-9695, 21ur-9715, 21ur-9893, 21ur-9912, 21ur-9926, 21ur-9934,
21ur-9962, 21ur-9982, aass-1, aat-3, abt-2, abu-11, acdh-6, acl-1, acl-14, acly-2, acr-17, afd-1, afmd-2, agmo-1, aip-1, alg-3, alg-5, alh-11, anr-23, ape-1, aqp-10, argk-1, arl-6, arp-11, asah-1,
asah-2, asd-2, atf-7, atg-18, atgp-2, atp-2, atp-3, avr-15, B0035.20, B0198.3, B0205.9, B0207.7, B0244.16, B0250.14, B0252.1, B0252.5, B0285.16, B0302.4, B0303.14, B0334.16, B0336.14, B0336.15, B0336.16, B0379.8, B0393.13,
B0393.4, B0432.16, B0432.8, B0457.13, B0457.14, B0457.17, B0495.15, B0495.22, B0511.12, B0563.18, bath-14, bath-15, bath-31, bath-37, BE10.4, bec-1, best-18, bet-2, blos-1, bra-2, brf-1, brp-1, btb-15, btb-4, btbz-2,
bub-1, bus-10, bus-24, C01F4.4, C01G6.3, C02B10.71, C02C6.8, C03A3.8, C03A3.t1, C03B1.16, C03C10.2, C03C10.5, C03C10.7, C03D6.9, C04A11.5, C04A11.t1, C04C11.18, C05A9.11, C05A9.6, C05B5.4, C05C8.1, C05C9.t1, C05C9.t2, C05D2.15, C05D2.16,
C05H8.3, C05H8.4, C06A5.3, C06E2.2, C06G1.1, C06G1.11, C06G1.t3, C06G1.t4, C07A12.12, C07A12.13, C07A12.14, C07A12.9, C07E3.15, C07G1.7, C07H6.19, C08F1.6, C08F11.13, C08F11.19, C08H9.15, C09B7.8, C09B8.12, C09B8.14, C09D8.14, C09D8.15, C09G12.17,
C09G12.t1, C09H10.4, C10G11.15, C11G10.9, C12D8.24, C13A10.1, C13C4.12, C13G5.2, C14A11.10, C14A11.13, C14A6.12, C14A6.13, C14A6.14, C14A6.15, C14A6.5, C14A6.7, C14B9.13, C15A11.7, C15C8.10, C15C8.9, C15H9.5, C16B8.13, C16B8.6, C16B8.8, C16C8.17,
C16C8.t1, C16C8.t2, C17C3.22, C17C3.23, C17E4.15, C17E7.9, C17F3.3, C17G1.14, C17H12.35, C18F10.9, C18G1.8, C18H7.16, C24A1.5, C24D10.3, C24D10.49, C25A8.5, C25A8.9, C25F9.13, C25F9.16, C25F9.2, C26B2.7, C26G2.4, C27A7.3, C29A12.10, C29A12.20,
C29E4.18, C30A5.16, C30B5.2, C30E1.9, C30H6.5, C31G12.1, C31G12.10, C31G12.11, C31G12.12, C31G12.16, C31G12.6, C31G12.7, C31G12.8, C31G12.9, C32B5.7, C33D12.14, C33F10.4, C33G3.12, C33G3.9, C33G3.t2, C33H5.13, C34B4.2, C34C6.3, C34E10.10, C34E11.11,
C34E11.13, C35D10.10, C35D10.5, C36A4.14, C36B7.5, C36F7.16, C36F7.21, C36F7.t3, C37H5.13, C38D4.11, C39B10.5, C39B5.2, C39F7.1, C41A3.4, C41A3.8, C41C4.11, C41C4.9, C43D7.11, C43D7.8, C44F1.1, C45B2.12, C45G7.12, C45G7.13, C45G7.8, C45G7.9,
C46A5.15, C46A5.4, C46C2.6, C46C2.8, C47A10.13, C47A4.1, C47E8.4, C47G2.14, C49A1.10, C49C8.1, C49C8.8, C50D2.6, C50F2.12, C50F2.7, C50H2.4, C50H2.7, C51F7.3, C51F7.4, C53A5.13, C53C7.t1, C53C7.t2, C53D5.1, C53D5.5, C54C6.7, C54C6.9,
C54D1.10, C54E10.6, C54E4.10, C55C3.3, C56C10.15, C56G2.4, camt-1, cas-1, casc-3, ccep-135, ccr-4, cdc-25.2, cdc-48.2, cdl-1, cdo-1, cec-8, ced-3, ced-8, ceh-100, ceh-16, ceh-27, ceh-33, ceh-34, ceh-40, ceh-45,
ceh-53, ceh-63, ceh-8, ceh-9, cepr-104.2, cest-2.2, cest-27, cey-4, cfp-1, cgef-1, chd-3, che-14, chil-28, cho-1, chst-1, cht-4, cisd-3.2, cki-2, cky-1, clc-12, clec-126, clec-135, clec-165, clec-189, clec-212,
clec-229, clec-233, clec-44, clec-77, clec-96, clh-3, clpp-1, clsp-1, cmt-1, cnp-3, cnt-2, coh-1, col-111, col-125, col-130, col-169, col-182, col-184, col-36, col-44, col-62, col-72, col-97, comt-3, coq-8,
cpd-1, cpf-2, cpz-1, crls-1, crn-1, crn-4, crt-1, csa-1, csk-1, ctns-1, cul-5, cuti-1, cutl-12, cutl-20, cya-1, cyc-2.1, cye-1, cyp-13A10, cyp-14A1, cyp-33C12, D1005.10, D1005.4, D1009.t2, D1053.2, D2024.14,
D2024.15, daf-2, daf-38, daf-4, daf-42, dao-5, dapk-1, dbd-14, dbd-20, dbd-5, dbd-9, dcap-2, dcn-1, dcp-66, ddp-1, ddr-2, ddx-17, dex-1, dgk-2, dgn-2, dhhc-14, dhs-2, dhs-25, dhs-8, die-1,
dig-1, din-1, dnc-4, dnj-25, dnj-29, dod-23, dod-6, dot-1.1, dpy-23, dsl-5, duxl-1, dvc-1, dyf-1, dyf-11, E01G4.6, ech-3, ect-2, EEED8.13, EEED8.18, EEED8.19, eelo-2, efa-6, efhd-1, efsc-1, egg-6,
egl-1, egl-13, egl-27, egrh-3, eif-1.A, eif-2Bepsilon, eif-3.C, eif-4A3, elks-1, elmd-1, elo-9, elof-1, elpc-4, enpl-1, enri-2, ent-2, enu-3.4, epic-1, etr-1, evl-14, evl-18, eyg-1, F01F1.11, F01F1.3, F02E9.5,
F02G3.3, F02H6.4, F07H5.5, F08F1.14, F08F8.9, F09B12.3, F09C6.13, F09C8.2, F09G8.10, F10C1.9, F10D11.6, F11A1.t2, F11C1.1, F11C1.10, F11C1.13, F11C1.4, F11C1.9, F11C7.8, F11D11.3, F11D11.4, F11D5.14, F11D5.16, F11D5.33, F11E6.21, F12D9.12,
F12F6.1, F13A2.9, F13B12.13, F13B12.15, F13B6.1, F13G3.10, F13H6.12, F13H6.22, F13H6.25, F13H6.27, F13H6.6, F13H8.11, F13H8.3, F14B6.3, F14B6.t1, F14B8.5, F14D2.16, F14F3.10, F14F9.2, F15A4.2, F15B9.10, F15B9.12, F15B9.13, F15B9.6, F15B9.8,
F16A11.9, F17A2.13, F17C11.21, F17C11.24, F17C8.6, F17E5.6, F18A11.5, F18H3.6, F19B10.10, F19B10.14, F19C6.11, F19C6.9, F19C7.8, F21A3.10, F21D5.9, F21D9.6, F21H12.8, F21H12.9, F21H7.12, F21H7.2, F21H7.3, F22B3.12, F22B3.15, F22B3.19, F22B8.7,
F22D3.4, F22D3.7, F22E12.12, F22E12.9, F22G12.4, F22G12.9, F22G12.t1, F23C8.3, F23F1.4, F23F1.5, F23H11.2, F23H11.5, F25B4.3, F25B4.7, F25B5.10, F25F8.1, F25G6.14, F25G6.15, F25H8.11, F25H8.22, F25H8.25, F26A1.18, F26A10.20, F26F12.19, F26G1.15,
F27C1.16, F27C1.2, F27C1.3, F27D4.10, F27D4.11, F27D4.8, F27D9.11, F27E11.6, F27E11.t1, F28B4.8, F28D9.4, F28F5.14, F28F5.16, F28H1.1, F29C4.10, F29G9.9, F31B12.3, F31C3.12, F31C3.17, F31D5.6, F32B4.5, F32B5.2, F32B5.9, F32D1.3, F33A8.11,
F33A8.13, F34H10.3, F35C12.6, F35D2.13, F35E8.13, F36A2.7, F36H5.10, F36H5.12, F36H5.17, F37B4.10, F37E3.5, F37H8.11, F38A1.15, F38B6.13, F38B6.24, F38B7.15, F38B7.16, F39E9.1, F40F11.3, F40F11.5, F40F11.6, F40G12.10, F40G9.6, F41C6.12, F41D9.t3,
F42A8.1, F42C5.15, F42C5.5, F43C11.12, F43C11.7, F44E2.9, F44E5.1, F44E5.10, F44E5.4, F44E5.5, F44E5.6, F44E5.8, F44E7.13, F44E7.5, F44F1.4, F44F1.5, F45B8.10, F45B8.18, F45B8.7, F45E10.2, F45H7.11, F46B3.19, F46C3.2, F46C8.12, F46C8.8,
F46F2.9, F46F3.11, F46F3.16, F46F3.17, F46F3.20, F46F3.21, F46F5.16, F47F6.13, F47G6.6, F48A11.4, F48B9.9, F48C11.5, F48C11.6, F48E3.2, F49C12.12, F49C12.7, F49D11.11, F49D11.2, F52B10.10, F52B10.17, F52B10.18, F52B10.5, F52C6.4, F52D10.12, F52D10.7,
F52F10.2, F52H2.10, F52H2.12, F52H2.9, F52H2.t2, F53A9.13, F53C3.6, F53C3.7, F54B8.4, F54C9.12, F54C9.14, F54D5.20, F54D5.21, F54D5.3, F54D5.5, F54E4.11, F54E4.17, F54E4.2, F54E7.6, F55A11.10, F55A11.11, F55A11.13, F55A3.7, F55F1.9, F55G1.19,
F55H12.7, F56A11.14, F56A11.9, F56D2.5, F56D5.9, F56F10.10, F56F3.10, F56F3.11, F56F3.14, F56H6.14, F56H6.2, F57A10.2, F57B10.18, F57B7.6, F57B9.1, F57C12.6, F57F5.t1, F57H12.5, F58A3.6, F58A4.18, F58D2.5, F58F12.3, F58F12.8, F58F6.10, F58H1.18,
F58H1.21, F58H1.23, F58H1.6, F59A1.13, F59A3.14, F59A3.7, F59B1.8, F59F3.10, famp-1, fbf-2, fbxa-141, fbxa-143, fbxa-153, fbxa-163, fbxa-194, fbxa-215, fbxa-69, fbxa-72, fbxa-81, fbxb-1, fbxb-102, fbxb-106, fbxb-115, fbxb-13, fbxb-2,
fbxb-45, fbxb-51, fbxb-58, fbxb-61, fbxb-62, fbxb-63, fbxb-65, fbxb-66, fbxb-85, fbxc-28, fbxc-36, fbxc-39, fbxl-4, fdr-1, fem-3, fipp-1, fipr-4, fkb-3, fkb-7, flcn-1, fld-1, flp-2, flp-7, fmo-3, fre-1,
frpr-15, ftn-2, ftt-2, gap-2, gba-4, gcy-12, gfrp-1, gid-7, gla-3, glb-14, glb-22, gldr-2, glp-4, glrx-10, gly-3, gmn-1, gmpr-1, gop-2, gpi-1, grd-6, grk-1, grl-1, grl-13, grl-29, grl-30,
grl-4, grl-5, gstk-1, gtf-2E2, gtf-2F2, gvd-1, H05C05.1, H06I04.8, H06I04.9, H09F14.1, H10E21.4, H11E01.4, H11E01.t1, H20J04.9, H24K24.2, H27A22.1, H34I24.1, H35N09.1, H43E16.1, haf-3, ham-2, hecw-1, heri-1, hex-3, hid-1,
hil-2, hil-4, his-1, his-24, his-29, his-3, his-31, his-34, his-38, his-4, his-40, his-5, his-63, his-64, his-67, his-68, hlb-1, hlh-31, hmg-1.2, hmgr-1, hmr-1, hot-2, hpk-1, hrg-9, hrpu-2,
hsp-3, hsp-60, hsp-90, hsr-9, htz-1, hum-2, hxk-1, hxk-3, iars-1, idhg-1, idpb-4, idpp-9, ifbp-1, ifd-2, ifet-1, iff-2, ilys-1, ilys-4, ima-1, imp-2, ins-18, ins-2, ins-26, ints-4, inx-6,
ipla-6, irk-3, irld-13, irld-34, itsn-1, jmjd-3.2, josd-1, K01A6.11, K01A6.9, K01D12.18, K01G5.10, K02A4.4, K02A4.9, K02A4.t1, K02C4.2, K02C4.8, K02E2.8, K02G10.13, K03C7.14, K03E5.6, K03F8.t1, K03H9.5, K04A8.12, K04A8.14, K04A8.20,
K04B12.6, K04D7.15, K04G2.7, K04G7.1, K05B2.9, K05C4.7, K05C4.8, K06A5.9, K07A12.9, K07A3.3, K07A3.5, K07D4.2, K08A2.10, K08A2.12, K08A2.16, K08A2.17, K08A2.2, K08A2.9, K08A8.12, K08A8.19, K08A8.27, K08A8.7, K08B12.1, K08D10.5, K09A11.10,
K09B11.4, K09C4.5, K09D9.3, K09E2.2, K09E9.1, K09F6.3, K10C9.4, K10D11.4, K10D6.10, K10H10.11, K10H10.14, K11D2.1, K11D2.4, K11D2.6, K11D9.10, K11E4.6, K11H12.10, K12H4.7, K12H6.2, kbp-4, kgb-1, kin-1, kin-20, kin-26, kin-4,
klf-1, klp-13, kola-2, kpc-1, kreg-1, ksr-2, kvs-2, laat-1, lam-2, larp-5, lec-7, let-381, let-504, let-721, lfe-2, lfi-1, lfor-2, lgc-35, lhpp-1, lido-14, lido-17, lido-8, lin-18, lin-2, lin-42,
lin-44, lin-54, lin-61, lin-7, linc-103, linc-114, linc-145, linc-163, linc-171, linc-28, linc-29, linc-84, lipl-6, lit-1, lpd-3, lron-11, lron-13, lsl-1, lst-5, lst-6, lsy-13, lys-10, lyst-1, M01D7.1, M03B6.4,
M03E7.2, M03E7.6, M04F3.4, M04G7.1, M04G7.5, M117.4, M117.7, M142.5, M162.6, M163.12, M163.13, M163.15, M163.16, M163.19, M163.t1, M199.134, M199.135, M57.2, M57.3, M57.t1, M7.7, M79.11, M79.14, M79.7, mab-7,
mam-7, mans-3, marc-4, mask-1, math-21, math-31, mbk-2, mcm-2, mcm-3, mct-2, mdl-1, mdt-22, mdt-6, mel-46, memb-1, mex-3, mff-1, mgl-3, mif-4, mig-10, mig-38, miga-1, mir-1832.2, mir-2221, mir-229,
mir-253, mir-271, mir-359, mir-4814, mir-52, mir-5593.2, mir-63, mir-64, mir-65, mir-66, mir-8201, mlcd-1, mlt-8, mnk-1, mnp-1, mog-3, mog-7, mom-4, mom-5, mppb-1, mps-3, mrp-2, mrp-8, mrpl-11, mrpl-23,
msd-4, msp-55, mtcl-1, mtm-3, mtre-1, nas-7, ndua-2, ndx-2, nep-14, nep-16, nep-26, nhl-1, nhl-2, nhr-107, nhr-149, nhr-2, nhr-210, nhr-227, nhr-25, nhr-256, nhr-291, nhr-49, nhr-54, nhr-85, nhr-88,
nhx-3, nhx-8, nipa-1, nipi-3, nlg-1, nlp-13, nlp-40, nlp-41, nmat-2, nmgp-1, nol-53, npp-10, npp-13, npr-15, npr-32, nra-4, nrde-3, nrfl-1, nrsn-1, nrx-1, nspd-1, nssp-22, nssp-37, nssp-71, ntfc-1,
nth-1, nurf-1, oac-50, oac-7, obr-2, ogt-1, orai-1, osg-1, otub-4, pal-1, par-2, par-3, pax-2, pcyt-2.1, pde-6, pdhk-2, pdi-3, pdtf-1, peb-1, pek-1, pes-1, pfkb-1.2, pges-2, pgp-11, pgp-6,
pgp-7, phb-1, phf-10, phm-2, pif-1, piga-1, pigl-1, pir-2, plk-2, plp-2, pnk-1, pod-2, pola-1, pold-1, ppk-3, pqn-21, pqn-27, pqn-51, pqn-63, pqn-89, pssy-2, ptps-1, ptr-4, puf-9, R01H2.7,
R02D5.24, R02F2.8, R03C1.5, R03D7.12, R03D7.14, R04A9.7, R04F11.11, R04F11.8, R05D3.9, R06C1.4, R06C7.6, R07B7.2, R07D5.9, R07E3.4, R07E3.9, R07E4.7, R08C7.17, R08C7.19, R08E3.6, R08E3.7, R08F11.4, R10E11.5, R10E4.6, R10E8.10, R11A5.3,
R11B5.5, R11G11.3, R12A1.3, R12E2.14, R12E2.15, R12E2.6, R13D7.2, R13F6.12, R13F6.13, R144.12, R166.3, R186.10, R74.2, R90.7, rab-14, rab-5, rad-50, rbg-1, rbmx-2, rec-1, ref-2, rft-2, rgs-7, rhgf-3, ric-8,
rig-1, rme-4, rnf-126, rnr-2, rpac-40, rpl-12, rpl-27A, rpl-3, rpl-35, rpn-6.1, rps-19, rps-27A, rps-28, rps-3A, rps-8, sap-49, saps-1, sax-7, scl-25, scpl-4, scrt-1, sdz-12, sdz-28, serp-1.1, set-13,
set-22, sex-1, shc-1, simr-1, skn-1, skr-14, skr-7, slcr-46.3, slfl-5, slr-2, slrp-1, sls-2.11, sls-2.15, sls-2.2, smi-1, sms-2, snf-11, snx-6, spas-1, spch-2, spch-3, spds-1, spe-41, spe-47, spe-48,
spgt-1, spig-9, spp-12, sprr-2, spt-16, sra-8, srbc-21, srbc-22, srbc-63, srbc-69, srd-14, srd-35, srd-43, sre-23, srfb-1, srg-25, srg-3, srg-42, srh-109, srh-110, srh-112, srh-129, srh-131, srh-170, srh-211,
srh-276, srh-280, srh-295, srh-300, srh-36, srh-48, srh-76, sri-35, srj-19, srlf-11, srrt-1, srt-28, srt-29, srt-39, srt-4, srt-45, srt-46, srt-6, srt-73, srt-74, sru-40, srv-26, srw-12, srw-38, srw-7,
srw-82, srw-85, srx-110, srx-137, srx-16, srx-5, srx-58, srx-9, srx-97, srxa-2, sto-1, str-12, str-16, str-166, str-261, str-38, str-66, sul-2, suox-1, sup-29, swah-1, swip-10, swt-1, syd-9, syf-2,
syg-2, T01B6.10, T01C3.12, T01G5.6, T02E1.9, T02E9.9, T02G6.10, T02G6.11, T02G6.3, T02H6.1, T03D8.8, T03F1.6, T03F7.14, T03F7.8, T03G6.1, T04B8.5, T04C12.19, T04C12.22, T04D1.2, T05A6.13, T05A6.16, T05C7.5, T05F1.13, T06E4.5, T06F4.5,
T06F4.7, T06H11.17, T06H11.18, T06H11.t2, T07A9.12, T07F12.1, T08B2.13, T08B2.14, T08B2.t1, T09B4.15, T09B4.21, T09B4.22, T09B4.8, T09B4.t1, T09B4.t2, T10B11.8, T10B9.11, T10E10.11, T10G3.3, T11B7.2, T11F1.10, T11F9.10, T12D8.5, T12G3.6, T14F9.13,
T14F9.14, T14F9.8, T16G1.5, T19A5.10, T19D12.13, T19D2.9, T19E7.24, T20B3.14, T20F5.5, T20G5.15, T21B4.18, T21B4.19, T21B4.t1, T21B6.11, T21B6.14, T21B6.9, T21C9.16, T21C9.17, T21H3.1, T21H8.11, T22A3.t1, T22B2.3, T22B3.3, T22B7.10, T22E5.14,
T23B5.5, T23G5.2, T24C2.3, T24C4.2, T24E12.2, T24H10.1, T24H10.12, T25B9.3, T25C12.5, T25C12.7, T25D1.4, T25D10.6, T25E12.6, T25F10.10, T25F10.11, T25G12.13, T26C12.8, T26E3.14, T26F2.2, T26H2.15, T27A3.12, T27A3.9, T27A8.5, T27B1.3, T27B1.7,
T27B1.9, T27E4.20, T27F7.10, T28B4.12, T28B4.7, T28D6.10, T28D6.13, T28D6.15, T28F12.4, tag-123, tag-18, tag-340, tag-96, tasp-1, tbca-1, tbx-11, tbx-7, tcl-2, tctn-1, ten-1, test-1, timp-1, tir-1, tlk-1, tofu-6,
tpa-1, tpst-1, trm-2A, trm-61A, trmt-10C.1, trp-4, trul-1, trxr-1, try-10, ttc-7, tts-2, tub-2, twk-5, txt-5, tyr-5, uaf-2, ubc-15, ubl-5, ubql-1, ubxn-6, ucp-4, uggt-1, ugt-24, ugt-28, ugt-29,
ugt-48, umps-1, unc-34, unc-42, unc-5, unc-84, unc-86, usp-4, vab-10, VF15C11L.1, VF15C11L.2, vha-17, viln-1, vps-41, vps-60, VT23B5.1, vwa-8, VY10G11R.3, VY10G11R.4, W01C9.1, W01C9.2, W01D2.3, W01D2.7, W01D2.9, W02A11.t1,
W02D7.1, W02D7.4, W02D7.5, W02F12.4, W02G9.t1, W03A5.1, W03C9.6, W04E12.10, W04E12.2, W04E12.3, W05B10.8, W05E10.13, W05F2.4, W05H5.9, W06B11.7, W06B3.6, W06H8.12, W06H8.14, W08F4.16, W09B6.4, W09C3.3, W09C5.12, W09G10.7, W09G10.t2, W09G10.t3,
W09G12.8, W09G3.8, W10C8.14, W10C8.17, W10C8.4, W10C8.5, W10G11.4, wapl-1, WBGene00012691, WBGene00013099, WBGene00015086, WBGene00015420, WBGene00016043, WBGene00017862, WBGene00018927, WBGene00021577, xbp-1, Y105C5A.508, Y106G6A.8, Y116A8C.50, Y116F11B.20, Y17D7C.2, Y17G9A.90, Y18D10A.11, Y18D10A.3,
Y18D10A.4, Y18H1A.17, Y22D7AL.10, Y22D7AL.16, Y22D7AR.3, Y23H5B.10, Y23H5B.13, Y23H5B.7, Y24D9A.7, Y26G10.t1, Y32B12B.4, Y32F6A.7, Y32G9B.1, Y34B4A.10, Y34B4A.13, Y34B4A.17, Y34B4A.t1, Y37A1B.330, Y37A1B.331, Y37A1B.332, Y37E11AL.13, Y37E11AL.3, Y37E11AM.3, Y37E11B.12, Y37E11C.3,
Y37E3.21, Y37E3.22, Y37E3.27, Y37E3.30, Y38A10A.10, Y38A10A.7, Y38A10A.8, Y38C1AA.16, Y38F1A.4, Y38F2AR.14, Y38H6A.3, Y39A1A.18, Y39A3B.6, Y39A3CR.10, Y39B6A.31, Y39B6A.34, Y39B6A.77, Y39B6A.78, Y39B6A.80, Y39B6A.81, Y39G10AL.4, Y39G10AL.t1, Y39H10A.8, Y40B10A.9, Y40C5A.15,
Y40C5A.22, Y41D4B.25, Y41D4B.4, Y41E3.465, Y41E3.466, Y41E3.7, Y42H9B.7, Y43B11AL.1, Y43B11AL.5, Y43F4A.1, Y43F8A.10, Y43F8B.19, Y43F8B.2, Y43F8B.24, Y44E3A.1, Y45F3A.9, Y45G5AM.5, Y45G5AM.7, Y46D2A.3, Y46G5A.18, Y46H3C.6, Y47D3A.1, Y47D3B.18, Y47D3B.3, Y47D7A.13,
Y47G6A.21, Y47G6A.3, Y47H9C.14, Y48C3A.22, Y48G1BR.1, Y49E10.34, Y49G5B.2, Y4C6B.3, Y50C1A.2, Y50D4A.1, Y50D4A.10, Y50D4A.6, Y50D7A.10, Y51A2B.15, Y51A2B.4, Y51A2D.30, Y51H4A.22, Y51H7C.23, Y51H7C.31, Y51H7C.33, Y53C10A.19, Y53F4B.39, Y53F4B.7, Y53G8AL.4, Y54E10A.21,
Y54E10A.22, Y54F10BM.6, Y54G11A.17, Y54G11A.2, Y54G2A.28, Y54G2A.74, Y54H5A.2, Y55B1BL.1, Y57A10A.3, Y57E12AL.1, Y57E12AL.6, Y57G11B.8, Y57G11C.1131, Y57G11C.26, Y57G11C.29, Y58A7A.3, Y58A7A.5, Y59A8B.24, Y59H11AM.1, Y59H11AM.4, Y59H11AR.8, Y59H11AR.9, Y60A3A.11, Y60A3A.21, Y65A5A.2,
Y65A5A.25, Y65A5A.t1, Y65B4A.2, Y65B4A.8, Y65B4BL.1, Y65B4BL.11, Y66A7A.9, Y66D12A.26, Y66H1A.5, Y66H1A.8, Y67D8A.7, Y67H2A.9, Y68A4A.10, Y69A2AR.t2, Y69E1A.3, Y69H2.10, Y69H2.19, Y6G8.14, Y6G8.8, Y71A12B.12, Y71F9AL.6, Y71F9AL.7, Y71F9AM.7, Y71F9AR.2, Y71F9B.17,
Y71F9B.19, Y71F9B.24, Y71G10AR.5, Y71G12B.25, Y71G12B.37, Y73B6BL.29, Y73E7A.3, Y73F4A.3, Y73F8A.1172, Y73F8A.1175, Y73F8A.t1, Y75B8A.18, Y75B8A.19, Y76A2B.9, Y7A9D.62, Y7A9D.63, Y7A9D.65, Y7A9D.t2, Y80D3A.12, Y80D3A.14, Y81B9A.2, Y82E9BR.1, Y82E9BR.14, Y87G2A.1, Y87G2A.16,
Y87G2A.18, Y8G1A.3, Y92C3A.t3, Y92H12A.2, Y94H6A.16, Y94H6A.17, ZC13.10, ZC132.2, ZC132.3, ZC204.14, ZC395.12, ZC395.5, ZC449.5, ZC477.16, ZC477.20, ZC487.7, ZC53.2, zeel-1, zfp-1, zfp-3, zig-8, zip-2, zip-7, zip-8, zip-9,
ZK1010.6, ZK1025.3, ZK1053.1, ZK1053.3, ZK1053.4, ZK1290.10, ZK1307.1, ZK177.2, ZK177.9, ZK180.14, ZK180.18, ZK20.8, ZK20.9, ZK228.4, ZK265.10, ZK402.3, ZK402.5, ZK470.1, ZK470.11, ZK507.t1, ZK6.6, ZK632.10, ZK632.11, ZK643.6, ZK643.9,
ZK688.7, ZK697.3, ZK795.7, ZK836.10, ZK836.12, ZK836.4, ZK836.5, ZK867.10, ZK867.21, ZK930.12, ZK930.15, ZK938.1, ZK970.t4, zyx-1
